Eplpp
Caenorhabditis elegans, Alliance of Genome Resources curated wild-type expression

embryonic cell

Identifier: WBbt:0005854
Parent terms: is a E lineage cell; is a embryonic cell

Genes expressed here (4):
- elt-2 (Transcription factor elt-2): (Nematoda Life Stage, in situ reporter) PMID:9659934; (Nematoda Life Stage, immunohistochemistry) PMID:9659934
- F53H8.3 (Major facilitator superfamily (MFS) profile domain-containing protein): (Nematoda Life Stage, in situ reporter) PMID:11997343
- nhr-79 (Nuclear hormone receptor family member nhr-79;Nuclear receptor domain-containing protein): (Nematoda Life Stage, in situ reporter) PMID:11997343
- rsks-1 (Ribosomal protein S6 kinase beta): (Nematoda Life Stage, in situ reporter) PMID:11997343
